Structure: ABpraaaaapv
Species: Caenorhabditis elegans
Database: WormBase anatomy annotations
Description: embryonic cell
Identifier: WBbt:0005917
Parent terms: is a apoptotic cell; is a embryonic cell

Genes expressed here (4):
- egl-18 (Putative transcription factor egl-18): WBPaper00004833
- elt-6 (Transcription factor elt-6): WBPaper00004833
- hcp-3 (Histone H3-like centromeric protein hcp-3): uncertain, WBPaper00005281
- ten-1 (EGF-like domain-containing protein;Teneurin-1;Tox-GHH domain-containing protein): WBPaper00025239
